CHEMBL1964441
Homo sapiens, DSigDB

Evidence: kinase inhibitor profiling, Roche panel

Targets (6):
- CSF1R (colony stimulating factor 1 receptor): Ki 5.01187 nM
- PDGFRA (platelet derived growth factor receptor alpha): Ki 2.51189 nM
- FLT3 (fms related receptor tyrosine kinase 3): Ki 12.5893 nM
- PDGFRB (platelet derived growth factor receptor beta): Ki 3.16228 nM
- KDR (kinase insert domain receptor): Ki 5.01187 nM
- AURKB (aurora kinase B): Ki 7.94328 nM
